Organism: Homo sapiens
Source: Alliance of Genome Resources disease annotations
Evidence codes: IAGP association of genotype and phenotype

Associated genes (1):
- LPIN2 (lipin 2): implicated, IAGP

Disease: Majeed syndrome
An autoinflammatory disease characterized by characterized by chronic recurrent multifocal osteomyelitis (CRMO) and congenital dyserythropoietic anemia that has material basis in homozygous mutation in the LPIN2 gene on chromosome 18p11.
Identifier: DOID:0061224
Synonyms: chronic recurrent multifocal osteomyelitis 1, with congenital dyserythropoietic anemia, with or without neutrophilic dermatosis; Chronic recurrent multifocal osteomyelitis, congenital; Chronic Recurrent Multifocal Osteomyelitis, Congenital Dyserythropoietic Anemia, and Neutrophilic Dermatosis; chronic recurrent multifocal osteomyelitis-congenital dyserythropoietic anemia-neutrophilic dermatosis syndrome; Congenital dyserythropoietic anemia and chronic recurrent multifocal osteomyelitis; CRMO1
Parent terms: is a autosomal recessive disease; is a autoinflammatory disease; is a chronic recurrent multifocal osteomyelitis; is a congenital dyserythropoietic anemia
